# troponin C binding

Organism: Xenopus tropicalis
Source: Gene Ontology annotations
Aspect: molecular function
Evidence codes: IBA biological aspect of ancestor

Binding to troponin C, the calcium-binding subunit of the troponin complex.

Genes annotated directly (2):
- tnnt2 (troponin T2, cardiac type): enables, IBA
- tnnt3 (troponin T3, fast skeletal type): enables, IBA

Identifier: GO:0030172
Parent terms: is a cytoskeletal protein binding
